Organism: Homo sapiens
Source: miEAA, miRTarBase mature

microRNAs (29):
- hsa-miR-98-5p
- hsa-miR-1306-5p
- hsa-miR-6846-3p
- hsa-miR-7847-3p
- hsa-miR-4784
- hsa-miR-124-3p
- hsa-miR-1224-3p
- hsa-miR-6859-3p
- hsa-miR-155-5p
- hsa-miR-4524b-3p
- hsa-miR-1972
- hsa-miR-4693-3p
- hsa-miR-765
- hsa-miR-17-5p
- hsa-let-7c-5p
- hsa-miR-218-5p
- hsa-miR-3150b-3p
- hsa-miR-5192
- hsa-miR-4287
- hsa-miR-4524a-3p
- hsa-miR-188-3p
- hsa-miR-4685-3p
- hsa-miR-7973
- hsa-miR-6894-5p
- hsa-miR-7154-3p
- hsa-miR-216a-5p
- hsa-miR-150-5p
- hsa-miR-4717-5p
- hsa-miR-766-5p

microRNA set: CBL
